mmu-miR-141-3p
Mus musculus, RegNetwork

Targets (753):
1700025G04Rik, 4921524J17Rik, 4930562F07Rik, 6820408C15Rik, 9330159F19Rik, A130010J15Rik, Abcc5, Abhd18, Abi2, Abl2, Aco1, Acot11, Acot7, Acvr2a, Adgrb3, Adipor2, Adpgk, Adrb1, Afap1l1, Agfg2, Ak4, Akap6, Akirin1, Ampd2, Angptl2,
Ankfy1, Ankrd44, Anp32e, Apbb2, Api5, Arf2, Arfgef2, Arhgap23, Arhgap24, Arhgap44, Arhgef10, Arhgef3, Arl5b, Arpc5, Arrb1, Ash1l, Astn1, Asxl1, Atf3, Atf5, Atf7, Atl1, Atp11c, Atp1b1, Atp2a2,
Atp6v1a, Atp6v1b2, Atp8a2, Atpaf1, Atrnl1, Atxn1, Atxn7, B230219D22Rik, B3gnt1, B3gnt2, Bace1, Bahd1, Bap1, Bbx, BC024479, BC030336, BC031353, Bcl11b, Bclaf1, Bcor, Bend3, Bex3, Bhlhe40, Bicd2, Bloc1s4,
Bmal1, Bmp1, Bmper, Brd3, Brk1, Brms1l, Bud13, C1galt1, C87436, Cadm2, Cadps2, Calcr, Calcrl, Calu, Camsap2, Canx, Cbx5, Ccdc122, Ccdc80, Ccne2, Ccng2, Ccnt2, Cd40lg, Cd48, Cdc14a,
Cdc25a, Cdc42bpb, Cdh11, Cdk13, Cdk17, Cdk8, Cdon, Cds2, Cdv3, Celf1, Celf2, Cemip, Cep120, Cep15, Cep170, Cep43, Cfap20dc, Cfap97, Cfdp1, Cgrrf1, Champ1, Chd2, Chd9, Chm, Chp1,
Chst4, Clasp2, Clec4g, Clock, Cltc, Cnga2, Cnr1, Cntn1, Commd10, Cpd, Cpeb3, Crct1, Crlf3, Csf3, Csk, Csnk1a1, Csnk1e, Csnk1g3, Csnk2a1, Ctbp2, Ctcf, Ctnna1, Ctnnd2, Cxcl12, Cyp26b1,
Cyrib, Cyth1, Cyth3, D16Ertd472e, D630008O14Rik, Dact3, Dapk1, Dclre1b, Dcp2, Dcun1d3, Dcx, Ddx46, Ddx5, Dek, Dennd2c, Dhx40, Dio2, Dip2b, Dixdc1, Dlc1, Dlg3, Dlx5, Dmwd, Dmxl1, Dnaja3,
Dnajc13, Dok5, Dolpp1, Dr1, Dstyk, Dusp3, Dusp6, Dync1i1, E2f3, Ebna1bp2, Efna1, Efr3a, Egr2, Eif5, Elac1, Elavl2, Elk3, Elmod1, Elovl6, Elp3, Emcn, Eogt, Epha2, Epha5, Epha7,
Epn1, Erc2, Ercc8, Esrrg, Etl4, Etnk1, Exo5, Exoc5, Fam168a, Fam168b, Fam91a1, Fat3, Fbxl19, Fbxl2, Fbxl20, Fcsk, Fem1c, Fez2, Fkbp5, Fmn1, Fmr1, Fn1, Fnip2, Foxa1, Foxa2,
Foxj1, Foxn2, Foxp2, Frmd4a, Frmd6, Fshr, Fus, Gab1, Gabpb2, Galr2, Gata6, Gbe1, Gbp7, Gclc, Gcnt2, Gfod1, Gigyf1, Gja1, Gjc1, Glcci1, Gli2, Glrx, Gls, Gls2, Gna13,
Gnaq, Golm2, Gpc2, Gphn, Gpm6b, Gpr12, Gpr6, Grb2, Greb1l, Gria1, Gria3, Gyg1, H2az1, Hadhb, Has2, Hcn1, Hecw1, Hic2, Hmbox1, Hmg20a, Hnrnpab, Hnrnpf, Hopx, Hoxa11, Hoxc13,
Hoxc6, Hprt1, Hs6st2, Htatsf1, Hycc1, Hycc2, Idh2, Ifit1bl2, Igf2, Igf2bp2, Ikzf2, Il12b, Il17rd, Ilf3, Iqsec1, Irf2bpl, Itpripl2, Itsn1, Izumo1r, Jam3, Jun, Kalrn, Kank2, Kat6b, Kbtbd4,
Kcna2, Kcnc2, Kcnd2, Kcnj2, Kcnma1, Kctd2, Khdrbs1, Khdrbs3, Khnyn, Kif1c, Kif3a, Klf12, Klf5, Klf6, Klhdc10, Klhdc2, Klhdc3, Klhl10, Klhl18, Klhl42, Kmt2a, Kmt2c, Kpna3, Kpna4, Krt10,
Ldb3, Ldlrad4, Leng8, Lgalsl, Lhx6, Limch1, Lin28b, Lmbr1, Lmbrd1, Lmbrd2, Lmo3, Lox, Lpar1, Lpp, Lrrc57, Lrrc8a, Lrrfip1, Lrrtm2, Lsamp, Luc7l3, Lypla1, Lysmd3, M1ap, Magee2, Maml1,
Maml2, Map2k4, Map3k2, Map3k3, Map3k7, Map7d1, Mapk14, Mapre2, Marchf1, Marchf5, Marchf6, Marcks, Mast4, Mat2a, Mb, Mbd5, Mbnl1, Mbnl3, Mbtd1, Mbtps2, Mc4r, Mdga1, Mecp2, Mier3, Mindy3,
Mme, Mob3b, Mphosph9, Mpp7, Ms4a7, Msantd4, Msl1, Mtf2, Mtpn, Mttp, Mup1, Mup11, Mup2, Mup20, Mup3, Mup4, Mup5, Mybl1, Myh10, Myrip, Myt1l, Naa60, Nab1, Nampt, Ncam1,
Nckap5, Ncoa2, Ncoa6, Nelfe, Nfia, Nipal3, Nmnat2, Npas3, Nptx1, Nr3c1, Nrp2, Nrxn1, Nsd3, Nsmaf, Nt5c2, Nt5dc3, Ntrk2, Nudcd1, Nudt7, Nufip2, Oas1d, Oaz2, Ogt, Olfm1, Olig3,
Opn5, Osbpl11, Osbpl6, Otud4, Oxsr1, P2ry1, Pafah1b2, Paip2, Pak6, Pakap, Pank3, Papola, Papolg, Pappa, Paqr9, Pcdh8, Pcdh9, Pdcd4, Pdgfc, Pdgfra, Pds5b, Pdxp, Pdzd2, Pea15a, Peak1,
Peli1, Peli2, Perp, Pex5, Pfdn4, Pgrmc2, Phf21a, Phlpp1, Phlpp2, Phyhipl, Pik3ca, Pik3r1, Pitpnb, Pitx2, Pkd2, Plagl2, Plp1, Plxna4, Plxnc1, Pm20d1, Pnisr, Poglut2, Pou3f3, Pou4f1, Ppfia1,
Pphln1, Ppm1e, Ppp1r15b, Ppp2ca, Ppp2r2a, Ppp3r1, Ppp4r2, Ppt2, Praf2, Prelid3b, Prkaa2, Prkacb, Proser2, Prtg, Psmd5, Pten, Ptges3, Ptp4a1, Ptpn11, Ptprd, Ptprg, Purg, Pxk, Pxt1, Pym1,
Qki, Qser1, Rab38, Rabep1, Ralgps2, Rap2c, Rapgef2, Rarb, Rasa2, Rassf8, Rb1cc1, Rbm12b1, Rbm33, Rbm7, Rc3h2, Rcn2, Rdx, Reep4, Rer1, Rere, Rev1, Rffl, Rgs7bp, Rheb, Rhobtb1,
Rhpn2, Rimbp2, Rint1, Riok3, Riox2, Rmnd5a, Rnf11, Rnf145, Rnf183, Rnf185, Rnf4, Rnf44, Rnft1, Rnmt, Rpgr, Rps15a, Rtn4rl1, Runx1, Rybp, Samd8, Saxo6, Scai, Scg2, Schip1, Scn2b,
Scn3a, Scube1, Sdf2, Sec11a, Secisbp2l, Sema3d, Sema5a, Sema6a, Septin11, Septin7, Septin8, Serf2, Serinc5, Serpinh1, Setdb2, Sfpq, Siah1a, Siah1b, Sik1, Sim2, Sipa1l2, Sirt1, Slain2, Slc10a7, Slc14a1,
Slc16a1, Slc16a14, Slc16a7, Slc17a6, Slc1a1, Slc20a1, Slc23a2, Slc24a5, Slc25a3, Slc30a1, Slc30a9, Slc35h1, Slc39a9, Slc6a9, Slc7a4, Slco4a1, Snap91, Sntg2, Snx12, Snx27, Sobp, Socs7, Son, Sorbs2, Sost,
Sox11, Sox17, Sox5, Sp4, Spag9, Spats2l, Spin4, Spire1, Spry4, Spryd3, Sptan1, Src, Srgap3, Ssb, St3gal3, St3gal4, St3gal5, Stag1, Stat2, Stat4, Stat5a, Stat5b, Stimate, Stk3, Stk35,
Strn, Stx16, Stx2, Stxbp1, Stxbp5, Sugt1, Supt6, Syncrip, Synm, Syt4, Tacc1, Tada1, Taf12, Tanc2, Tbc1d15, Tbcel, Tbl1xr1, Tbx4, Tcerg1, Tcf12, Tcf4, Tead2, Tet3, Tfap2a, Tfap2b,
Tfap2c, Tfrc, Tgfb2, Tgfbr1, Tgfbr2, Thbd, Thrb, Tial1, Tiam1, Tigar, Timcc, Timeless, Tlcd4, Tle4, Tm9sf4, Tmbim4, Tmeff1, Tmem121, Tmem135, Tmem147, Tmem237, Tmem255a, Tmod1, Tnik, Tnks2,
Tnrc6b, Tns3, Top1, Tram1, Trhde, Trim66, Trp53inp1, Tsc1, Tshz3, Tsnax, Ttbk2, Ttpal, Ttr, Tuft1, Tulp4, Txlng, Txnip, Tyw5, U2af1, Ube2z, Ube3a, Ube4b, Ugp2, Uimc1, Ulk2,
Unc5c, Upk3b, Urgcp, Usp9x, Vcan, Vma12, Vps26b, Vps54, Vsig8, Vta1, Wdr44, Wdr82, Wfdc5, Wipf1, Wsb2, Wwtr1, Xkr7, Yaf2, Ypel5, Ythdc1, Ythdf2, Ythdf3, Ywhag, Ywhaz, Zbtb10,
Zbtb18, Zbtb21, Zbtb34, Zcchc24, Zcchc3, Zeb1, Zeb2, Zfhx3, Zfp143, Zfp148, Zfp280c, Zfp280d, Zfp281, Zfp384, Zfp423, Zfp462, Zfp516, Zfp592, Zfp609, Zfp629, Zfp644, Zfr, Zkscan1, Zkscan4, Zmat3,
Zmpste24, Zmynd12, Zscan26
